Gene list: very long-chain fatty acid biosynthetic process (GO:0042761)
Species: Danio rerio
Database: FishEnrichr library GO Biological Process 2018
Set type: genes annotated to a Gene Ontology biological process

Genes (20):
- elovl1a (ELOVL fatty acid elongase 1a)
- elovl1b (ELOVL fatty acid elongase 1b)
- elovl2 (ELOVL fatty acid elongase 2)
- elovl4a (ELOVL fatty acid elongase 4a)
- elovl4b (ELOVL fatty acid elongase 4b)
- elovl5 (ELOVL fatty acid elongase 5)
- elovl6 (ELOVL fatty acid elongase 6)
- elovl6l (ELOVL family member 6, elongation of long chain fatty acids like)
- elovl7a (ELOVL fatty acid elongase 7a)
- elovl7b (ELOVL fatty acid elongase 7b)
- elovl8a (ELOVL fatty acid elongase 8a)
- elovl8b (ELOVL fatty acid elongase 8b)
- hacd1 (3-hydroxyacyl-CoA dehydratase 1)
- hacd2 (3-hydroxyacyl-CoA dehydratase 2)
- hacd3 (3-hydroxyacyl-CoA dehydratase 3)
- si:ch73-41h24
- tecra (trans-2,3-enoyl-CoA reductase a)
- tecrb (trans-2,3-enoyl-CoA reductase b)
- tecrl2a (trans-2,3-enoyl-CoA reductase-like 2a)
- tecrl2b (trans-2,3-enoyl-CoA reductase-like 2b)
